# PMC2718437__F2a

Organism: Homo sapiens
Source: Harmonizome dataset PFOCR Pathway Figure Associations 2024
Set type: pathway
Association: protein-pathway associations extracted from figures in published literature
Measurement: association by literature curation

Gene Expression Changes during the Development of Acute Lung Injury Role of Transforming Growth Factor B (Pathway Figure Optical Character Recognition, )

Genes (30):
BAMBI BMP4 CREBBP ENG FOS FST INHBA JAK1 JUN LEF1 LTBP1 MAPK1 MAPK9 NOG RUNX2 RUNX3 SKI SMAD1 SMAD2 SMAD3 SMAD4 SMAD5 SMAD6 SMAD7 SMAD9
SPP1 STAT3 TGFB1 TGFBR2 THBS1

Study: PMC2718437
Link: https://pfocr.wikipathways.org/figures/PMC2718437__F2a.html
